GO term: dorsal spinal cord development
Species: Mus musculus
Database: Gene Ontology annotations
Description: The process whose specific outcome is the progression of the dorsal region of the spinal cord over time, from its formation to the mature structure. The dorsal region of the mature spinal cord contains neurons that process and relay sensory input.
Identifier: GO:0021516
Parent terms: is a animal gross anatomical part developmental process; part of spinal cord development
Child terms with annotated genes: spinal cord association neuron differentiation (13)
Aspect: biological process
Evidence codes: IBA biological aspect of ancestor; IEA electronic annotation; IMP mutant phenotype

Genes annotated directly (8):
- Drgx (dorsal root ganglia homeobox): acts upstream of or within, IMP (results in development of dorsal root ganglion) PMID:16978876
- Pbx3 (pre B cell leukemia homeobox 3): acts upstream of or within, IMP (results in development of spinal cord) PMID:18155191; IMP (results in development of spinal cord dorsal horn) PMID:18155191
- Daam2 (dishevelled associated activator of morphogenesis 2): involved in, IMP PMID:22227309
- Rfx4 (regulatory factor X, 4 (influences HLA class II expression)): acts upstream of or within, IMP (results in development of spinal cord roof plate) PMID:12925582
- Draxin (dorsal inhibitory axon guidance protein): involved in, IMP PMID:19150847; IBA; IEA
- Gdnf (glial cell line derived neurotrophic factor): involved in, IMP (part of embryonic organ development) PMID:22998873
- Uncx (UNC homeobox): acts upstream of or within, IMP (results in development of dorsal root ganglion) PMID:10804168; IMP (results in development of dorsal root ganglion) PMID:10804169
- Hoxb8 (homeobox B8): acts upstream of or within, IMP (results in development of dorsal root ganglion) PMID:10559485; IMP (results in development of spinal cord) PMID:18430798

Further genes annotated to more specific terms (13):
Ascl1, Gdf7, Gsx1, Gsx2, Lhx1, Lhx3, Lhx5, Lmo4, Pax3, Pax7, Tal1, Wnt1, Wnt3a
